# glycerol-3-phosphate dehydrogenase (NAD+) activity

Organism: Arabidopsis thaliana
Source: Gene Ontology annotations
Aspect: molecular function
Evidence codes: IEA electronic annotation; ISS sequence or structural similarity

Catalysis of the reaction: NAD+ + sn-glycerol 3-phosphate = dihydroxyacetone phosphate + H+ + NADH.

Genes annotated directly (4):
- GPDHp (NAD-dependent glycerol-3-phosphate dehydrogenase family protein): enables, IEA
- GLY1 (NAD-dependent glycerol-3-phosphate dehydrogenase family protein): enables, IEA
- GPDHC1 (6-phosphogluconate dehydrogenase family protein): enables, IEA
- AT3G07690 (6-phosphogluconate dehydrogenase family protein): enables, IEA; ISS

Identifier: GO:0141152
Synonyms: alpha-glycerol phosphate dehydrogenase (NAD) activity; alpha-glycerophosphate dehydrogenase (NAD) activity; glycerol phosphate dehydrogenase (NAD) activity; glycerol-3-phosphate dehydrogenase (NAD) activity; glycerol-3-phosphate dehydrogenase [NAD+] activity; glycerophosphate dehydrogenase (NAD) activity
Parent terms: is a glycerol-3-phosphate dehydrogenase [NAD(P)+] activity
